# neonatal diabetes mellitus

Organism: Xenopus laevis
Source: Alliance of Genome Resources disease annotations
Evidence codes: IEA electronic annotation

A diabetes mellitus that is characterized by hyperglycemia occurring within the first 6 months of life.

Associated genes (2):
- ins.L (insulin L homeolog): implicated via orthology, IEA based on INS (Hsa)
- ins.S (insulin S homeolog): implicated via orthology, IEA based on INS (Hsa)

Further genes annotated to more specific terms (7):
gck.L, gck.S, glis3.L, glis3.S, kcnj11.L, kcnj11.S, ptf1a.L

Identifier: DOID:11717
Synonyms: diabetes mellitus syndrome in newborn infant; neonatal diabetes
Parent terms: is a Infant, Newborn, Diseases; is a diabetes mellitus
Child terms with annotated genes: transient neonatal diabetes mellitus (4); neonatal diabetes mellitus with congenital hypothyroidism (2); permanent neonatal diabetes mellitus (7)
